# Brain_Neben04_27genes

Organism: Homo sapiens
Source: GeneSigDB
Tissue: Brain
Study organism: Human
Platform: Custom cDNA Array
Source paper: PMID 15126347, Table41

Table 4 Genes in which expression levels correlate with favorable survival in 35 medulloblastoma patients

Genes (26):
AFP, CASP10, FLII, SOX3, CNBP, TMSB4X, IL11RA, YWHAZ, TRADD, PCDH1, CSTB, HIVEP2, PRDX1, BSG, PCBP2, ARHGAP5, RPS15, IRF3, RPL13A, EFNA4, CDC14A, SF1, FKBP8, PTPN9, IQGAP1,
MMP14
